Positive Regulation of Peptide Secretion (GO:0002793)
Homo sapiens, Enrichr library GO Biological Process 2026

Set type: genes annotated to a Gene Ontology biological process
Resource: http://www.geneontology.org/

Genes (9):
FGA, FGB, FGG, GRP, HFE, ILDR1, INS, RASL10B, TFR2
